Organism: Homo sapiens
Source: Harmonizome dataset Pathway Commons Protein-Protein Interactions
Set type: interacting protein
Association: protein-protein associations from low-throughput or high-throughput protein-protein interaction data
Measurement: association by data aggregation

Genes (16):
- APP (amyloid beta precursor protein)
- CALM1 (calmodulin 1)
- GAP43 (growth associated protein 43)
- GNA11 (G protein subunit alpha 11)
- GNA14 (G protein subunit alpha 14)
- GNAQ (G protein subunit alpha q)
- IQGAP1 (IQ motif containing GTPase activating protein 1)
- ITPR1 (inositol 1,4,5-trisphosphate receptor type 1)
- ITPR2 (inositol 1,4,5-trisphosphate receptor type 2)
- ITPR3 (inositol 1,4,5-trisphosphate receptor type 3)
- KPNB1 (karyopherin subunit beta 1)
- PAXIP1 (PAX interacting protein 1)
- RALA (RAS like proto-oncogene A)
- RALB (RAS like proto-oncogene B)
- TGM2 (transglutaminase 2)
- UBC (ubiquitin C)

Gene set: PLCD1
phospholipase C, delta 1. This gene encodes a member of the phospholipase C family. Phospholipase C isozymes play critical roles in intracellular signal transduction by catalyzing the hydrolysis of phosphatidylinositol 4,5-bisphosphate (PIP2) into the second messengers diacylglycerol (DAG) and inositol triphosphate (IP3). The encoded protein functions as a tumor suppressor in several types of cancer, and mutations in this gene are a cause of hereditary leukonychia. Alternatively spliced transcript variants encoding multiple isoforms have been observed for this gene. [provided by RefSeq, Dec 2011] (NCBI Entrez Gene Database, 5333)
Link: http://www.ncbi.nlm.nih.gov/gene/5333
